# MAP4K3 (mitogen-activated protein kinase kinase kinase kinase 3)

Organism: Homo sapiens
Source: KEA3, ARCHS4.coexp library
Content: genes co-expressed with the kinase across public RNA-seq samples

Co-expressed genes (300):
ERRFI1 TP53TG3 GFPT1 RAD23B CTNND1 ARHGAP5 HOMER1 CTTNBP2NL BMPR2 ATP11C UBR5 MEX3C PANK3 ATP2C1 LARP4 QSER1 QKI FXR1 PTPN13 DLG1 CD83 UBE3A CALU LIFR ARHGAP32
SIPA1L2 ASCC3 IGF2BP3 BIRC6 PTPRK RAPGEF2 SAMD4A CKAP5 MYH10 A2M LAMB1 TP53TG3C ARHGAP12 MAPK6 ARFGEF2 STARD13 MED21 SEC24A PURB ACSL3 TNKS2 PTPN11 CYFIP1 PRKCI ROCK2
PLEKHA8 SH3D19 PTPN21 STRN NFAT5 NCKAP1 IPO7 HECTD1 RBM24 DST ABL2 KDM1A FAT1 ARHGAP29 SELENOI LRP6 BPIFB2 PTPRG KCTD3 CHSY1 SLC38A2 MYO1B SVIL ARHGAP35 PALS1
ITGAV NPIPB1P RASA1 PIK3C2A ADGRL2 RPRD1A DYNC1LI2 SH3BP4 MAGI1 CCDC6 XPO4 TMTC1 USO1 LMO7 ASH1L TNPO1 TLN2 CCDC88A XPO1 FEZ2 USP34 ITGB1 FZD4 PSME4 LAMA2
TRIP12 ENAH PPP4R2 ANKRD50 ARFGEF1 RIF1 AKAP11 SASH1 ADAMTS19 FERMT2 SESTD1 GOLGA4 CLTC TEAD1 ADAM9 DPH6 VPS13A PARD3 ATP13A3 CACNA2D1 ADGRG6 IPO5 FGD4 MYOF BMPR1A
KIF13A ECPAS TNRC6A DNAJC13 ACSL4 ROBO1 FMNL2 PHLDB2 TRIM71 RASSF8 PFN3 CGNL1 MED13 SLC4A7 GOLGB1 SUN1 NEO1 CPD ESRP1 ZMYM4 WDFY1 GULP1 USP9X GJA1 DESI2
PPP1R2B BPNT2 AGFG1 ARL5B BLTP1 OLR1 MYO9A ITIH2 UGP2 ATP2A2 KIAA1217 USP53 ADGRA3 SPIRE1 EHBP1 MPDZ UNC13B SPRED1 PTAR1 ITGA1 CD2AP SMARCA1 LGR4 KIF1B UBFD1
ZFYVE9 PRKAB2 RPSAP67 ARHGEF12 SMG1 RGPD6 PLOD2 MDN1 MAP4K4 ZC3H11A CDC42BPB MACF1 MED14 ZMYND11 MAN2A1 YES1 PTPRM UBR3 AHCTF1 PDE4DIP EXOC6B PRKAA2 EEA1 FNDC3B PKP4
TJP1 ANOS1 RANBP2 PCYOX1 CHML DICER1 ZNF697 KTN1 CTAGE7P ARHGAP42 CEP350 SPTBN1 FILIP1L SEMA3C PTK2 RALGAPA1 GSK3B NID1 DOCK4 CAMSAP2 NUFIP2 PLCB1 PKD2 TANC1 ANKRD17
COBLL1 FRAS1 LRPPRC WWC2 SLK IRS1 CANX SORT1 OTUD4 IL6ST CLOCK NECTIN3 MATN3 SDC2 NDUFS1 LHFPL2 NFE2L1 CTNNA1 TP53TG3B SPAG9 HDLBP WASL SLC35F5 TMEM245 TEX26
KIF5B SEPTIN10 TAOK1 EPB41L2 FEM1B POTEM KDM5B TAFA2 RTN4 DNAJC10 AFF4 WDFY3 CRIM1 L1TD1 RYK SORBS1 ALMS1 ATMIN TM9SF3 AFDN RHOQ SOCS6 RB1CC1 TRIO HECTD2
ARL5A USP13 PPM1B CLIC4 RAI14 NF1 TMEM181 DSG2 OCRL MIB1 BTBD3 DAG1 ARHGAP21 ACSS3 SPIN1 KPNA4 SEPTIN2 LAMC1 EPB41L5 SEC23A PEG3 PAWR DOCK1 IBTK HSD17B4
